# M13.21 Cytotoxic lymphocytes

Organism: Homo sapiens
Source: BloodGen3 blood transcription modules
Method: co-expression across 16 blood transcriptome conditions

Genes (23):
- TARP (TCR gamma alternate reading frame protein)
- KLRG1 (killer cell lectin like receptor G1)
- IFNG (interferon gamma)
- SYTL2 (synaptotagmin like 2)
- PYHIN1 (pyrin and HIN domain family member 1)
- NCALD (neurocalcin delta)
- SAMD3 (sterile alpha motif domain containing 3)
- GFI1 (growth factor independent 1 transcriptional repressor)
- MMP23B (matrix metallopeptidase 23B)
- KIAA1671 (KIAA1671)
- TTC38 (tetratricopeptide repeat domain 38)
- LAG3 (lymphocyte activating 3)
- MATK (megakaryocyte-associated tyrosine kinase)
- AUTS2 (activator of transcription and developmental regulator AUTS2)
- PRSS23 (serine protease 23)
- GNLY (granulysin)
- MLH3 (mutL homolog 3)
- FEZ1 (fasciculation and elongation protein zeta 1)
- FASLG (Fas ligand)
- MCOLN2 (mucolipin TRP cation channel 2)
- CD8A (CD8 subunit alpha)
- CX3CR1 (C-X3-C motif chemokine receptor 1)
- CTSW (cathepsin W)

Module aggregate: A2
